Escherichia albertii TW07627: curated Gene Ontology annotations
Source: UniProt-GOA
Evidence codes: IDA direct assay

carbohydrate catabolic process (biological process, GO:0016052)
- rspA (D-galactonate dehydratase family member RspA): involved in, IDA PMID:24697546

magnesium ion binding (molecular function, GO:0000287)
- rspA: enables, IDA PMID:24697546

mannonate dehydratase activity (molecular function, GO:0008927)
- rspA: enables, IDA PMID:24697546
